Organism: Homo sapiens
Source: miEAA, GO Annotations indirect mature

microRNAs (419):
hsa-let-7a-5p, hsa-let-7b-5p, hsa-let-7c-5p, hsa-let-7d-5p, hsa-let-7e-5p, hsa-let-7f-5p, hsa-let-7g-5p, hsa-let-7i-5p, hsa-miR-1-3p, hsa-miR-100-5p, hsa-miR-101-3p, hsa-miR-105-5p, hsa-miR-106a-5p, hsa-miR-106b-5p, hsa-miR-10a-5p, hsa-miR-1180-3p, hsa-miR-1207-3p, hsa-miR-1207-5p, hsa-miR-1228-5p, hsa-miR-122b-3p, hsa-miR-125b-5p, hsa-miR-1273h-3p, hsa-miR-1273h-5p, hsa-miR-1285-3p, hsa-miR-129-5p,
hsa-miR-1301-3p, hsa-miR-1304-3p, hsa-miR-1306-5p, hsa-miR-130b-5p, hsa-miR-134-5p, hsa-miR-1343-3p, hsa-miR-1343-5p, hsa-miR-135a-5p, hsa-miR-135b-5p, hsa-miR-137-3p, hsa-miR-139-3p, hsa-miR-141-3p, hsa-miR-143-3p, hsa-miR-143-5p, hsa-miR-145-5p, hsa-miR-146a-5p, hsa-miR-146b-3p, hsa-miR-146b-5p, hsa-miR-147a, hsa-miR-147b-3p, hsa-miR-148a-3p, hsa-miR-148b-3p, hsa-miR-149-3p, hsa-miR-149-5p, hsa-miR-150-5p,
hsa-miR-153-3p, hsa-miR-1587, hsa-miR-16-5p, hsa-miR-17-5p, hsa-miR-1827, hsa-miR-186-3p, hsa-miR-186-5p, hsa-miR-18a-5p, hsa-miR-18b-5p, hsa-miR-1908-5p, hsa-miR-1915-3p, hsa-miR-192-5p, hsa-miR-193b-3p, hsa-miR-193b-5p, hsa-miR-196a-3p, hsa-miR-196a-5p, hsa-miR-196b-5p, hsa-miR-197-3p, hsa-miR-1976, hsa-miR-199a-5p, hsa-miR-199b-5p, hsa-miR-200a-3p, hsa-miR-202-3p, hsa-miR-205-5p, hsa-miR-20a-3p,
hsa-miR-20a-5p, hsa-miR-20b-5p, hsa-miR-21-3p, hsa-miR-21-5p, hsa-miR-210-3p, hsa-miR-2116-3p, hsa-miR-212-5p, hsa-miR-214-5p, hsa-miR-215-5p, hsa-miR-218-5p, hsa-miR-22-3p, hsa-miR-224-5p, hsa-miR-2392, hsa-miR-23b-3p, hsa-miR-24-3p, hsa-miR-26a-5p, hsa-miR-26b-3p, hsa-miR-26b-5p, hsa-miR-27b-5p, hsa-miR-28-3p, hsa-miR-2861, hsa-miR-296-3p, hsa-miR-298, hsa-miR-300, hsa-miR-302a-3p,
hsa-miR-302b-3p, hsa-miR-302c-3p, hsa-miR-302d-3p, hsa-miR-302e, hsa-miR-3064-3p, hsa-miR-30b-3p, hsa-miR-30c-1-3p, hsa-miR-30c-2-3p, hsa-miR-3118, hsa-miR-3120-3p, hsa-miR-3125, hsa-miR-3133, hsa-miR-3141, hsa-miR-3146, hsa-miR-3160-3p, hsa-miR-3170, hsa-miR-3173-5p, hsa-miR-3176, hsa-miR-3179, hsa-miR-3187-3p, hsa-miR-3187-5p, hsa-miR-3190-5p, hsa-miR-3202, hsa-miR-320a-3p, hsa-miR-320b,
hsa-miR-320c, hsa-miR-324-3p, hsa-miR-324-5p, hsa-miR-331-3p, hsa-miR-335-5p, hsa-miR-33b-3p, hsa-miR-34a-5p, hsa-miR-34b-3p, hsa-miR-3605-5p, hsa-miR-361-5p, hsa-miR-3614-5p, hsa-miR-3620-5p, hsa-miR-3658, hsa-miR-3663-5p, hsa-miR-3664-3p, hsa-miR-3671, hsa-miR-3678-3p, hsa-miR-3689a-3p, hsa-miR-3689b-3p, hsa-miR-3689c, hsa-miR-3689d, hsa-miR-371a-3p, hsa-miR-371a-5p, hsa-miR-371b-3p, hsa-miR-371b-5p,
hsa-miR-372-3p, hsa-miR-372-5p, hsa-miR-373-3p, hsa-miR-373-5p, hsa-miR-374b-3p, hsa-miR-377-5p, hsa-miR-378a-5p, hsa-miR-378g, hsa-miR-381-3p, hsa-miR-382-3p, hsa-miR-3913-3p, hsa-miR-3916, hsa-miR-3918, hsa-miR-3922-3p, hsa-miR-3926, hsa-miR-3929, hsa-miR-3934-5p, hsa-miR-3974, hsa-miR-423-5p, hsa-miR-425-5p, hsa-miR-4266, hsa-miR-4267, hsa-miR-4279, hsa-miR-4284, hsa-miR-4310,
hsa-miR-4311, hsa-miR-4312, hsa-miR-433-3p, hsa-miR-4435, hsa-miR-4455, hsa-miR-4456, hsa-miR-4458, hsa-miR-4467, hsa-miR-4474-3p, hsa-miR-4478, hsa-miR-448, hsa-miR-4480, hsa-miR-4492, hsa-miR-4498, hsa-miR-449c-3p, hsa-miR-4500, hsa-miR-4505, hsa-miR-4511, hsa-miR-4512, hsa-miR-4524a-5p, hsa-miR-4524b-5p, hsa-miR-4533, hsa-miR-455-3p, hsa-miR-4649-3p, hsa-miR-4656,
hsa-miR-4661-3p, hsa-miR-4675, hsa-miR-4676-5p, hsa-miR-4685-5p, hsa-miR-4690-5p, hsa-miR-4695-5p, hsa-miR-4701-5p, hsa-miR-4707-5p, hsa-miR-4708-5p, hsa-miR-4710, hsa-miR-4713-5p, hsa-miR-4715-5p, hsa-miR-4716-5p, hsa-miR-4717-3p, hsa-miR-4719, hsa-miR-4720-3p, hsa-miR-4722-3p, hsa-miR-4722-5p, hsa-miR-4726-3p, hsa-miR-4728-5p, hsa-miR-4730, hsa-miR-4731-5p, hsa-miR-4741, hsa-miR-4755-3p, hsa-miR-4757-5p,
hsa-miR-4763-3p, hsa-miR-4768-3p, hsa-miR-4770, hsa-miR-4772-3p, hsa-miR-4779, hsa-miR-4781-3p, hsa-miR-4786-5p, hsa-miR-4793-3p, hsa-miR-484, hsa-miR-485-5p, hsa-miR-494-3p, hsa-miR-498-5p, hsa-miR-5001-5p, hsa-miR-5003-3p, hsa-miR-5004-5p, hsa-miR-505-5p, hsa-miR-508-5p, hsa-miR-5089-5p, hsa-miR-510-5p, hsa-miR-512-3p, hsa-miR-513c-5p, hsa-miR-514b-5p, hsa-miR-515-3p, hsa-miR-5189-5p, hsa-miR-5197-3p,
hsa-miR-519a-3p, hsa-miR-519b-3p, hsa-miR-519c-3p, hsa-miR-519d-3p, hsa-miR-519e-3p, hsa-miR-520a-3p, hsa-miR-520b-3p, hsa-miR-520c-3p, hsa-miR-520d-3p, hsa-miR-520e-3p, hsa-miR-520g-3p, hsa-miR-520h, hsa-miR-526b-3p, hsa-miR-532-3p, hsa-miR-548aa, hsa-miR-548ap-3p, hsa-miR-548as-3p, hsa-miR-548at-3p, hsa-miR-548ay-3p, hsa-miR-548b-3p, hsa-miR-548s, hsa-miR-548t-3p, hsa-miR-550a-5p, hsa-miR-552-3p, hsa-miR-5589-5p,
hsa-miR-571, hsa-miR-575, hsa-miR-5787, hsa-miR-579-3p, hsa-miR-588, hsa-miR-592, hsa-miR-597-5p, hsa-miR-6076, hsa-miR-6079, hsa-miR-6086, hsa-miR-6088, hsa-miR-6089, hsa-miR-609, hsa-miR-612, hsa-miR-6128, hsa-miR-6131, hsa-miR-6132, hsa-miR-6134, hsa-miR-615-3p, hsa-miR-616-5p, hsa-miR-6165, hsa-miR-619-5p, hsa-miR-621, hsa-miR-622, hsa-miR-627-5p,
hsa-miR-628-3p, hsa-miR-640, hsa-miR-6506-5p, hsa-miR-651-5p, hsa-miR-6510-5p, hsa-miR-6511b-5p, hsa-miR-6512-3p, hsa-miR-6514-3p, hsa-miR-6516-5p, hsa-miR-652-3p, hsa-miR-661, hsa-miR-663a, hsa-miR-664b-3p, hsa-miR-665, hsa-miR-6720-5p, hsa-miR-6727-3p, hsa-miR-6731-5p, hsa-miR-6742-3p, hsa-miR-6744-3p, hsa-miR-6747-3p, hsa-miR-6757-3p, hsa-miR-6757-5p, hsa-miR-6764-5p, hsa-miR-6770-3p, hsa-miR-6771-3p,
hsa-miR-6772-5p, hsa-miR-6776-5p, hsa-miR-6778-3p, hsa-miR-6779-5p, hsa-miR-6780a-5p, hsa-miR-6783-3p, hsa-miR-6785-5p, hsa-miR-6787-5p, hsa-miR-6788-5p, hsa-miR-6797-3p, hsa-miR-6799-3p, hsa-miR-6799-5p, hsa-miR-6807-5p, hsa-miR-6808-5p, hsa-miR-6809-5p, hsa-miR-6811-3p, hsa-miR-6811-5p, hsa-miR-6814-5p, hsa-miR-6819-3p, hsa-miR-6825-5p, hsa-miR-6827-5p, hsa-miR-6829-5p, hsa-miR-6836-5p, hsa-miR-6837-5p, hsa-miR-6840-3p,
hsa-miR-6843-3p, hsa-miR-6847-3p, hsa-miR-6847-5p, hsa-miR-6848-3p, hsa-miR-6849-3p, hsa-miR-6851-5p, hsa-miR-6852-5p, hsa-miR-6855-5p, hsa-miR-6859-5p, hsa-miR-6860, hsa-miR-6864-5p, hsa-miR-6869-5p, hsa-miR-6871-5p, hsa-miR-6877-3p, hsa-miR-6878-3p, hsa-miR-6878-5p, hsa-miR-6880-5p, hsa-miR-6882-5p, hsa-miR-6883-5p, hsa-miR-6884-5p, hsa-miR-6890-3p, hsa-miR-6890-5p, hsa-miR-6893-5p, hsa-miR-6894-5p, hsa-miR-7-5p,
hsa-miR-708-5p, hsa-miR-7106-5p, hsa-miR-7113-5p, hsa-miR-7151-3p, hsa-miR-7153-3p, hsa-miR-7154-3p, hsa-miR-7157-5p, hsa-miR-7160-5p, hsa-miR-744-5p, hsa-miR-7515, hsa-miR-760, hsa-miR-762, hsa-miR-766-3p, hsa-miR-769-5p, hsa-miR-7703, hsa-miR-7847-3p, hsa-miR-7850-5p, hsa-miR-7853-5p, hsa-miR-7854-3p, hsa-miR-7855-5p, hsa-miR-7976, hsa-miR-7977, hsa-miR-802, hsa-miR-8055, hsa-miR-8057,
hsa-miR-8081, hsa-miR-8085, hsa-miR-8086, hsa-miR-874-3p, hsa-miR-887-5p, hsa-miR-890, hsa-miR-891b, hsa-miR-924, hsa-miR-92a-3p, hsa-miR-92b-3p, hsa-miR-93-3p, hsa-miR-93-5p, hsa-miR-937-5p, hsa-miR-939-3p, hsa-miR-939-5p, hsa-miR-940, hsa-miR-98-5p, hsa-miR-99a-5p, hsa-miR-99b-3p

microRNA set: mitochondrial electron transport, cytochrome c to oxygen (GO:0006123)
